Gene list: Epithelioid Hemangioendothelioma
Species: Homo sapiens
Database: Harmonizome dataset DisGeNET Gene-Disease Associations
Link: https://www.disgenet.org/browser/0/1/0/C0206732
Set type: disease
Association: gene-disease associations curated from genetic association studies
Measurement: genetic association by data aggregation from genome-wide association and other genetic association studies

Genes (37):
ALK CAMTA1 CAV1 CD34 CIC CLDN4 EFS ERG ETV4 EWSR1 FLI1 FLII FLT3 FLT4 FOSB IFNA2 INTU KDR KIT MDM2 MYC NR6A1 PECAM1 PGF PHF1
PTPN11 ROS1 SLC2A1 SMARCB1 SMO SMUG1 SST TFE3 TP53 VEGFA WWTR1 YAP1
